Organism: Canis lupus familiaris
Source: Gene Ontology annotations
Aspect: molecular function
Evidence codes: IEA electronic annotation

Genes annotated directly (1):
- SLC38A4 (solute carrier family 38 member 4): enables, IEA

Further genes annotated to more specific terms (1):
- SLC38A7 (solute carrier family 38 member 7)

GO term: alanine:sodium symporter activity
Enables the transfer of a solute or solutes from one side of a membrane to the other according to the reaction: alanine(out) + Na+(out) = alanine(in) + Na+(in).
Identifier: GO:0015655
Synonyms: sodium:alanine symporter activity
Parent terms: is a amino acid:sodium symporter activity; is a organic acid:sodium symporter activity; is a alanine transmembrane transporter activity
Child terms with annotated genes: L-asparagine:sodium symporter activity (1); L-glutamine:sodium symporter activity (1)
